PD228319
Homo sapiens, Probes & Drugs

Targets (17):
- CYP2D6 (cytochrome P450 family 2 subfamily D member 6 (gene/pseudogene)): biochemical pActivity 6.0
- CYP1A2 (cytochrome P450 family 1 subfamily A member 2): biochemical pActivity 5.55
- SMN1 (survival of motor neuron 1, telomeric): biochemical pActivity 5.1
- NPC1 (NPC intracellular cholesterol transporter 1): biochemical pActivity 5.95
- CYP2C19 (cytochrome P450 family 2 subfamily C member 19): biochemical pActivity 5.4
- FTL (ferritin light chain): biochemical pActivity 4.25
- RAB9A (RAB9A, member RAS oncogene family): biochemical pActivity 6.0
- CYP3A4 (cytochrome P450 family 3 subfamily A member 4): biochemical pActivity 4.45
- RORC (RAR related orphan receptor C): biochemical pActivity 4.95
- MEN1 (menin 1): biochemical pActivity 6.15
- TP53 (tumor protein p53): biochemical pActivity 4.5
- CYP2C9 (cytochrome P450 family 2 subfamily C member 9): biochemical pActivity 4.9
- RELA (RELA proto-oncogene, NF-kB subunit): biochemical pActivity 5.43
- NFKB2 (nuclear factor kappa B subunit 2): biochemical pActivity 5.43
- MAPT (microtubule associated protein tau): biochemical pActivity 4.6
- KMT2A (lysine methyltransferase 2A): biochemical pActivity 6.15
- NFKB1 (nuclear factor kappa B subunit 1): biochemical pActivity 5.43
